regulation of protein catabolic process
Bos taurus, Gene Ontology annotations

Any process that modulates the frequency, rate or extent of the chemical reactions and pathways resulting in the breakdown of a protein by the destruction of the native, active configuration, with or without the hydrolysis of peptide bonds.

Identifier: GO:0042176
Synonyms: regulation of cellular protein breakdown; regulation of cellular protein catabolic process; regulation of cellular protein catabolism; regulation of cellular protein degradation; regulation of protein breakdown; regulation of protein catabolism
Parent terms: is a regulation of catabolic process; is a regulation of protein metabolic process
Regulates: regulates protein catabolic process
Child terms with annotated genes: regulation of low-density lipoprotein particle receptor catabolic process (2); negative regulation of protein catabolic process (71); positive regulation of protein catabolic process (103); regulation of membrane protein ectodomain proteolysis (15); regulation of proteasomal protein catabolic process (116); regulation of protein catabolic process in the vacuole (6); regulation of chaperone-mediated autophagy (4); regulation of ubiquitin-dependent protein catabolic process (89)
Aspect: biological process
Evidence codes: IEA electronic annotation; ISS sequence or structural similarity

Genes annotated directly (2):
- ODC1 (ornithine decarboxylase 1): involved in, ISS
- SACK1D (scaffolding CK1 anchoring protein D): involved in, ISS; IEA

Genes annotated directly: involved in, IEA (17):
CENATAC, CHEK2, CHMP6, FAF1, GBA1, LOC508131, MDM2, NEDD4, PSMD1, PSMD2, PSMD3, SNF8, TMEM9, VPS35, WDR91, ZDHHC2, ZNF268

Further genes annotated to more specific terms (196):
GFAP, UBXN1, PSMB4, DDRGK1, TIMP3, F1MXF0, BCAP29, PML, SNX12, VGLL4, SORL1, PARK7, TSPAN5, PLK1, NOP53, SGSM3, TIMP4, OAZ1, RYBP, PAQR3, RNFT1, PSME2, KAT2A, RPL11, LATS1,
OSBPL7, PIAS1, SGTA, PRICKLE1, PPEF1, SIRT2, PSMA1, PSMD10, PSME3, DCAF1, GSK3B, NKD1, ECSCR, PTK2B, TRIM39, NQO1, HMGCR, BAG5, IL1B, AZIN2, UCHL5, DNAAF4, TMF1, ASB11, TMEM259,
GPX1, TAF9, SNRNP70, DVL1, TNFAIP3, TIMP1, AXIN2, WAC, TMTC3, FOXO1, HSPA5, UFSP2, CLU, PRMT6, CSNK2A1, SIRT1, HSP90AB1, PSMA6, DAB2IP, LRP1, ASB5, SIK2, PSMB7, ATP13A2, TTC36,
L3MBTL1, CBX4, AMER1, TSPAN17, PSMB5, FBXW7, DET1, RPL23, MARCHF2, IL10, OGT, OAZ3, NEURL3, ADGRB1, PSMB2, TSPAN15, SOCS5, PACSIN3, CTSA, CDC20, AKT1, RNF139, NUB1, LOC112442231, CDK5RAP3,
LRRK2, TRIB2, GABARAPL2, L3MBTL3, CCDC6, LOC100139549, MAD2L2, GIPC1, CUL4A, USP5, SF3B3, MARCHF7, LAPTM4B, UBQLN4, FOXF2, SNCA, LAPTM5, DTL, DMWD, VCP, NKD2, CSNK2A2, BAG6, IRAK3, USP19,
PSME1, SOX17, MGC137055, UBQLN1, ALAD, SOCS4, USP13, STYX, LDLR, HSPA1A, PSMA5, CSNK2B, STX5, ASB9, RILP, GJA1, SIRT6, FHIT, RNFT2, SET, F1MWI1, AXIN1, XPO1, EGFR, GABARAP,
FBXW8, OAZ2, TGFB1I1, CCDC22, RGP1, UBXN2A, MSN, SH3RF2, PSMB1, NELL1, UFL1, TRIB3, GLMN, VIP, PSMF1, SVIP, COMMD1, MAP1A, USP14, RHBDF1, CDC20B, USP38, OPHN1, TIMP2, PRKACA,
TMX1, HIPK2, CAMLG, GSK3A, ADRA2A, N4BP1, RACK1, A0A3Q1LVG5, USP25, NRDC, MYLIP, PRKCG, MTOR, DDA1, KAT2B, ARAF, CSNK1D, GNA12, IFNG, APOE, UBQLN2
